Organism: Drosophila melanogaster
Source: Gene Ontology annotations
Aspect: biological process
Evidence codes: IDA direct assay

Genes annotated directly (1):
- Gbp1 (Growth-blocking peptide 1): involved in, IDA PMID:25130174

Further genes annotated to more specific terms (59):
- Parp1 (Poly-(ADP-ribose) polymerase 1)
- Dif (Dorsal-related immunity factor)
- senju (senju)
- smog (smog)
- velo (veloren)
- MED25 (Mediator complex subunit 25)
- Ptip (PAX transcription activation domain interacting protein)
- vvl (ventral veins lacking)
- Tl (Toll)
- ush (u-shaped)
- key (kenny)
- Dredd (Death related ced-3/Nedd2-like caspase)
- Diap2 (Death-associated inhibitor of apoptosis 2)
- sphe (spheroide)
- Tehao (tehao)
- psh (persephone)
- Toll-7 (Toll-7)
- cad (caudal)
- tub (tube)
- Herc4 (HECT and RLD domain containing E3 ubiquitin ligase 4)
- kay (kayak)
- Uba2 (Ubiquitin-like activating enzyme 2)
- Rel (Relish)
- IKKbeta (I-kappaB kinase beta)
- Sumo (Small ubiquitin like modifier)
- Myd88 (Myd88)
- lwr (lesswright)
- PGRP-LC (Peptidoglycan recognition protein LC)
- ac (achaete)
- Ntf-2 (Nuclear transport factor-2)
- lncRNA:Vinr (VSR interacting RNA)
- Spt6 (Spt6)
- Dro (Drosocin)
- spz5 (spatzle 5)
- CG8046 (uncharacterized protein)
- CG4325 (uncharacterized protein)
- Pitslre (pitslre)
- lola (longitudinals lacking)
- grass (Gram-positive Specific Serine protease)
- Doa (Darkener of apricot)
- pnr (pannier)
- SPE (Spatzle-Processing Enzyme)
- dl (dorsal)
- Sting (sting)
- Aos1 (Activator of SUMO 1)
- pll (pelle)
- Fadd (Fas-associated death domain)
- dgrn (degringolade)
- spz (spatzle)
- Pli (Pellino)
- DMAP1 (DNA methyltransferase 1 associated protein 1)
- Tak1 (TGF-beta activated kinase 1)
- imd (immune deficiency)
- cactin (cactin)
- wisp (wispy)
- Gprk2 (G protein-coupled receptor kinase 2)
- PGRP-SA (Peptidoglycan recognition protein SA)
- Tab2 (TAK1-associated binding protein 2)
- mop (myopic)

GO term: positive regulation of humoral immune response
Any process that activates or increases the frequency, rate, or extent of a humoral immune response.
Identifier: GO:0002922
Synonyms: up regulation of humoral immune response; up-regulation of humoral immune response; upregulation of humoral immune response
Parent terms: is a regulation of humoral immune response; is a positive regulation of immune response
Regulates: positively regulates humoral immune response
Child terms with annotated genes: positive regulation of antimicrobial humoral response (60)
